Relations of Homo sapiens VPS37D in curated interaction databases, through Pathway Commons

VPS37D interacts with AASS (IntAct/BioGRID) [PMID 28514442, 33961781]; ACAD8 (IntAct/BioGRID) [PMID 28514442, 33961781]; ARMC7 (IntAct/BioGRID) [PMID 32296183]; CEP55 (IntAct/BioGRID/HPRD) [PMID 17853893]; CRTAP (IntAct/BioGRID) [PMID 28514442, 33961781]; HGS (HPRD) [PMID 15218037]; KIFBP (IntAct/BioGRID) [PMID 28514442]; P3H1 (IntAct/BioGRID) [PMID 28514442, 33961781]; PPIB (BioGRID) [PMID 33961781]; RBCK1 (IntAct/BioGRID) [PMID 30561431]; RPSA2 (BioGRID) [PMID 33961781]; SAV1 (IntAct/BioGRID) [PMID 28514442, 33961781]; SHARPIN (IntAct/BioGRID) [PMID 30561431]; TNIP2 (BioGRID) [PMID 27609421]; TRAF2 (IntAct/BioGRID) [PMID 30561431]; TSG101 (IntAct/BioGRID/HPRD) [PMID 15218037, 28514442, 33961781]; TYSND1 (BioGRID) [PMID 33961781]; VPS28 (IntAct/BioGRID) [PMID 28514442, 33961781].
VPS37D is in a complex with MVB12A (IntAct) [PMID 14681455, 17145965, 18005716, 32424346]; MVB12B (IntAct) [PMID 14681455, 17145965, 18005716, 32424346]; TSG101 (IntAct) [PMID 14681455, 17145965, 18005716, 21757351, 22405001, 32424346]; UBAP1 (IntAct) [PMID 14681455, 17145965, 18005716, 21757351, 22405001, 32424346]; VPS28 (IntAct) [PMID 14681455, 17145965, 18005716, 21757351, 22405001, 32424346].